Organism: Mus musculus
Source: Gene Ontology annotations
Aspect: biological process
Evidence codes: IEA electronic annotation; IMP mutant phenotype; ISO sequence orthology

Genes annotated directly (3):
- Sirt1 (sirtuin 1): involved in, IEA; ISO
- Mapkapk5 (MAP kinase-activated protein kinase 5): involved in, IMP PMID:17254968; IEA; ISO
- Mapk14 (mitogen-activated protein kinase 14): involved in, ISO

Further genes annotated to more specific terms (4):
Bmal1 Pla2r1 Trp53 Wnt16

GO term: stress-induced premature senescence
A cellular senescence process associated with the dismantling of a cell as a response to environmental factors such as hydrogen peroxide or X-rays.
Identifier: GO:0090400
Synonyms: SIPS
Parent terms: is a cellular senescence
Child terms with annotated genes: oxidative stress-induced premature senescence (4)
